# mitochondrial morphology: abnormal (ethanol)

Organism: Saccharomyces cerevisiae S288C
Source: Saccharomyces Genome Database phenotype annotations

Genes whose perturbation gives this phenotype (1):
- ZNF1 (DNA-binding domain containing protein): null, classical genetics, nonfermentable carbon source, mitochondria are small and shaped abnormally PMID:25673751

Parent terms: is a mitochondrial morphology: abnormal
